Organism: Homo sapiens
Source: Enrichr library Rummagene signatures
Set type: gene sets mined from supplementary tables of open-access papers
Resource: https://rummagene.com/

Labelled down (42):
BCL6, DBP, E2F2, EGR1, FOXO1, FOXP3, GRHL1, GTF2I, HES1, HIF1A, HMGA1, HOXB2, ID1, IRF2, IRF7, IRF8, IRF9, JUN, JUNB, KLF3, MAF, MAFG, MEOX1, NFAT5, POU2AF1,
POU2F1, POU2F2, POU6F1, REST, RFX2, SATB1, SPI1, STAT3, STAT4, STAT6, TBP, TBX21, TEAD4, TFCP2, TFEB, TP53, ZBTB14

Gene set: PMC5842026-mmc3.xlsx-tfbs 6H dn-Factor Name
Study: PMC5842026
